PAQR6 (Homo sapiens): relations recorded in curated interaction databases

PAQR6 interacts with APEX1 (BioGRID) [PMID 28986522]; CCR8 (IntAct/BioGRID) [PMID 28298427]; CREB3L1 (IntAct/BioGRID) [PMID 32296183]; DRD2 (IntAct/BioGRID) [PMID 28298427]; GLP1R (BioGRID) [PMID 23864651]; GPX8 (IntAct/BioGRID) [PMID 32296183]; MUC1 (IntAct/BioGRID) [PMID 32296183]; RNF144A (IntAct/BioGRID) [PMID 32296183].